GO term: xylulose metabolic process
Species: Rattus norvegicus
Database: Gene Ontology annotations
Description: The chemical reactions and pathways involving xylulose, the ketopentose threo-2-pentulose.
Identifier: GO:0005997
Synonyms: xylulose metabolism
Parent terms: is a pentose metabolic process
Aspect: biological process
Evidence codes: IBA biological aspect of ancestor; IDA direct assay; IEA electronic annotation; ISO sequence orthology; ISS sequence or structural similarity

Genes annotated directly (3):
- Cbr2l1 (carbonyl reductase 2 like 1): involved in, IBA
- Dcxr (dicarbonyl and L-xylulose reductase): acts upstream of or within, ISO | involved in, IDA PMID:11882650; IBA; IEA; ISO
- Xylb (xylulokinase): involved in, ISS; IBA; ISO
